1-phosphatidylinositol 4-kinase activity
Candida albicans SC5314, Gene Ontology annotations

Catalysis of the reaction: a 1-phosphatidyl-1D-myo-inositol + ATP = a 1-phosphatidyl-1D-myo-inositol 4-phosphate + ADP + H+.

Identifier: GO:0004430
Synonyms: phosphatidylinositol 4-kinase activity; PI 4-kinase activity; PI4-kinase activity; PI4K; PI4K-alpha activity; PtdIns-4-kinase activity
Parent terms: is a phosphatidylinositol kinase activity
Aspect: molecular function
Evidence codes: IBA biological aspect of ancestor

Genes annotated directly (3):
- PIKA (1-phosphatidylinositol 4-kinase): enables, IBA
- STT4 (1-phosphatidylinositol 4-kinase): enables, IBA
- CAALFM_C105980WA (1-phosphatidylinositol 4-kinase): enables, IBA
